Relations of Homo sapiens SUSD3 in MSigDB transcription factor motif sets, through Pathway Commons

SUSD3 has its expression controlled by SP1.